Structure: neuron projection bundle
Species: Drosophila melanogaster
Database: Alliance of Genome Resources curated wild-type expression
Description: A fasciculated bundle of neuron projections (GO:0043005), largely or completely lacking synapses.
Identifier: FBbt:00005099
Synonyms: nerve fiber bundle
Parent terms: is a multi-cell-component structure; part of nervous system
Child terms with annotated genes: tract (147); nerve (130); nerve root (28); neuron projection bundle of larval ventral nerve cord (90)

Genes expressed here (1):
- Wnt5 (Wnt oncogene analog 5): (prepupal stage P4(ii), in situ reporter) PMID:25378162; (prepupal stage P1, in situ reporter) PMID:25378162; 18 more

Further genes annotated to more specific terms (252):
5-HT2A, abd-A, Abi, Alk, alphaTub67C, alphaTub84D, alphaTub85E, alrm, amn, Ank2, ap, Apc, Appl, arm, AstA, axo, B-H1, bchs, bdl, bero, betaTub60D, bi, bif, bon, CadN,
Calx, Cam, Cbp53E, ChAT, chp, Clk, comm, Con, ct, Cyfip, Ddc, Dg, dimm, disco, dlg1, dlp, Doa, Dop1R1, dpr1, Dr, drl, Drl-2, Dscam1, dsx, Dys,
e, Eaat1, Eaat2, eEF1alpha1, ena, Eph, esg, esn, eve, ey, fabp, Fas1, Fas2, Flo1, Flo2, Fmr1, FMRFa, fog, for, fra, ftz, futsch, fz3, Gabat, Galphai,
Galphao, Galphaq, Galphas, gce, Gli, Gprk2, Gr2a, Gr32a, Gr43a, Gr64e, Gr66a, gsb, gsb-n, Gsc, H15, hec, Hel89B, Hem, hoe1, HSPC300, htl, Ilp2, ITP, jeb, jus,
Kap3, l(2)gl, l(3)H94, lab, Lac, LanA, LanB1, LanB2, Lar, Lgr3, lilli, Lk, Lk6, lncRNA:sphinx, loco, Map85, Mef2, Met, mirr, Mmp2, moody, Myo31DF, Myo61F, NaCP60E, Nagk,
naz, Nep4, Nf1, NimC4, nolo, nonA, norpA, Nrg, Nrt, nrv1, nrv2, Nrx-1, nSyb, Ntan1, Oamb, oc, Octbeta1R, Octbeta2R, Optix, Or46a, Or85e, ort, otk, p130CAS, pain,
Pak, Pdf, Pdfr, peb, per, pk, Pka-C3, ple, plx, pnt, Poxn, ppk, PRL-1, ptc, Ptp10D, Ptp99A, pum, qvr, Rab1, Rab10, Rab11, Rab14, Rab18, Rab19, Rab2,
Rab21, Rab23, Rab3, Rab30, Rab35, Rab39, Rab4, Rab5, Rab6, Rab7, Rab8, Rab9, RabX1, RabX4, RabX6, RapGAP1, rau, repo, Rh5, Rh6, rk, RNaseZ, Rnp4F, robo1, robo2,
Rop, Sac1, sas, SCAR, scrib, sd, Sdc, Sema1a, Ser, Sh, shg, shot, SLC22A, sli, smid, sNPF, spg, SPR, Src42A, SrpRalpha, stan, svp, Syx1A, Ten-a, Ten-m,
Thor, Tig, tim, tj, Tmc, Toll-6, Toll-7, trio, trol, trp, trx, Tudor-SN, tutl, Ugt36D1, Unc-115a, unc-5, Unc-76, upd1, upd3, uzip, Vdup1, VGlut, yin, yki, yuri,
zfh2, zyd
